Lesion of Sciatic Nerve
Homo sapiens, DisGeNET, all sources

UMLS: C0154748
Class: Disease or Syndrome

Score 0.3 or more (4):
- CALCA (calcitonin related polypeptide alpha)
- RARA (retinoic acid receptor alpha)
- RARB (retinoic acid receptor beta)
- RXRA (retinoid X receptor alpha)

Score 0.1 to 0.3 (3):
BAG1, RGS3, RGS4

Score below 0.1, mostly text-mined (4):
- CSF3 (colony stimulating factor 3)
- STAT3 (signal transducer and activator of transcription 3)
- STMN2 (stathmin 2)
- TET3 (tet methylcytosine dioxygenase 3)
